# negative regulation of interleukin-5 production (GO:0032714)

Organism: Mus musculus
Source: miEAA, GO Annotations indirect mature

microRNAs (6):
- mmu-miR-17-5p
- mmu-miR-210-3p
- mmu-miR-26a-5p
- mmu-miR-26b-5p
- mmu-miR-301b-3p
- mmu-miR-449a-5p
